# ZILUCOPLAN

Organism: Homo sapiens
Source: DGIdb

Targets (9):
- C5 (complement C5): inhibitor; ChEMBL
- CHRNA3 (cholinergic receptor nicotinic alpha 3 subunit): PharmGKB
- CHRNB1 (cholinergic receptor nicotinic beta 1 subunit): PharmGKB
- CHRNE (cholinergic receptor nicotinic epsilon subunit): PharmGKB
- CHRNA7 (cholinergic receptor nicotinic alpha 7 subunit): PharmGKB
- CHRNA1 (cholinergic receptor nicotinic alpha 1 subunit): PharmGKB
- CHRNA6 (cholinergic receptor nicotinic alpha 6 subunit): PharmGKB
- CHRNA5 (cholinergic receptor nicotinic alpha 5 subunit): PharmGKB
- CHRNA4 (cholinergic receptor nicotinic alpha 4 subunit): PharmGKB
